Caffey disease
Homo sapiens, DISEASES (Jensen lab), knowledge channel; confidence from 1 to 5

A bone inflammation disease that causes bone changes, soft tissue swelling and irritability in infants. The disease has been associated with COL1A1 gene. It has symptom soft-tissue swelling, has symptom bone lesions, and has symptom irritability.

Identifier: DOID:4257
Synonyms: Caffey De Toni Silvermann Syndrome; congenital cortical hyperostoses; cortical congenital hyperostosis; Familial Caffey's Disease; Familial Caffey Disease; Familial Caffeys Disease
Parent terms: is a hyperostosis; is a osteochondrodysplasia; is a bone inflammation disease; is a Infant, Newborn, Diseases

Genes annotated directly (1):
- COL1A1 (collagen type I alpha 1 chain): confidence 5, MedlinePlus
